Organism: Homo sapiens
Source: MSigDB 2026.2.Hs, Human Phenotype Ontology

Members (16):
- ACD (ACD shelterin complex subunit and telomerase recruitment factor)
- DNAJC21 (DnaJ heat shock protein family (Hsp40) member C21)
- EXOC3L2 (exocyst complex component 3 like 2)
- MDM4 (MDM4 regulator of p53)
- NHEJ1 (non-homologous end joining factor 1)
- NOP10 (NOP10 ribonucleoprotein)
- PARN (poly(A)-specific ribonuclease)
- POT1 (protection of telomeres 1)
- RPA1 (replication protein A1)
- RTEL1 (regulator of telomere elongation helicase 1)
- TERT (telomerase reverse transcriptase)
- TINF2 (TERF1 interacting nuclear factor 2)
- TP53 (tumor protein p53)
- TYMS (thymidylate synthetase)
- WRAP53 (WD repeat containing antisense to TP53)
- ZCCHC8 (zinc finger CCHC-type containing 8)

Gene list: HP_ABNORMAL_CHROMOSOME_MORPHOLOGY
Abnormal chromosome morphology. Any structural anomaly of a chromosome, which is a thread like molecule consisting of DNA and proteins (chromatin) that contains DNA sequences for genes and other genetic elements in linear order. []
Exact source: HP:0031411
